Compound: GSK1321565A
Species: Homo sapiens
Database: Probes & Drugs

Targets (6):
- PKM (pyruvate kinase M1/2): inhibitor; biochemical pActivity 5.69
- AAK1 (AP2 associated kinase 1): inhibitor; biochemical pActivity 6.09
- GRK6 (G protein-coupled receptor kinase 6): inhibitor; biochemical pActivity 5.8
- AKT1 (AKT serine/threonine kinase 1): biochemical pActivity 7.0
- BMP2K (BMP2 inducible kinase): inhibitor; biochemical pActivity 6.01
- PRKG1 (protein kinase cGMP-dependent 1): inhibitor; biochemical pActivity 5.97
